5S rRNA Binding (GO:0008097)
Homo sapiens, Enrichr library GO Molecular Function 2026

Set type: genes annotated to a Gene Ontology molecular function
Resource: http://www.geneontology.org/

Genes (9):
RPF2, MRPL18, RPL5, RRS1, TST, MDM2, RPL11, NOP53, GTF3A
